inositol-polyphosphate 5-phosphatase activity
Bos taurus, Gene Ontology annotations

Catalysis of the reactions: D-myo-inositol 1,4,5-trisphosphate + H2O = myo-inositol 1,4-bisphosphate + phosphate, and 1D-myo-inositol 1,3,4,5-tetrakisphosphate + H2O = 1D-myo-inositol 1,3,4-trisphosphate + phosphate.

Identifier: GO:0004445
Parent terms: is a inositol trisphosphate phosphatase activity
Child terms with annotated genes: inositol-1,4,5-trisphosphate 5-phosphatase activity (3); inositol-1,3,4,5-tetrakisphosphate 5-phosphatase activity (1)
Aspect: molecular function
Evidence codes: IBA biological aspect of ancestor; IEA electronic annotation

Genes annotated directly (1):
- INPPL1 (inositol polyphosphate phosphatase like 1): enables, IBA

Genes annotated directly: enables, IEA (6):
INPP5A, INPP5J, INPP5K, OCRL, INPP5B, INPP5E

Further genes annotated to more specific terms (2):
SYNJ1, SYNJ2
